Organism: Schizosaccharomyces pombe
Source: Gene Ontology annotations
Aspect: biological process
Evidence codes: IBA biological aspect of ancestor; IEA electronic annotation; IMP mutant phenotype

Genes annotated directly (3):
- cdc2 (cyclin-dependent protein kinase Cdk1/Cdc2): involved in, IMP PMID:7254352; IBA
- hsk1 (Dbf4(Dfp1)-dependent protein kinase Hsk1): involved in, IMP PMID:11359920
- whi5: involved in, IEA

Genes annotated directly: involved in, IBA (10):
- cdc10 (DNA-binding transcription factor, MBF transcription factor complex subunit Cdc10)
- cdc13 (G2/M B-type cyclin Cdc13)
- cig1 (G1/S-specific B-type cyclin Cig1)
- cig2 (G1/S-specific B-type cyclin Cig2)
- crs1 (cyclin Crs1)
- csk1 (cyclin-dependent kinase-activating kinase Csk1)
- ppe1 (serine/threonine protein phosphatase PP6 catalytic subunit Ppe1)
- puc1 (G1 cyclin Puc1)
- res1 (MBF transcription factor complex subunit Res1)
- res2 (MBF transcription factor complex subunit Res2)

GO term: G1/S transition of mitotic cell cycle
The mitotic cell cycle transition by which a cell in G1 commits to S phase. The process begins with the build up of G1 cyclin-dependent kinase (G1 CDK), resulting in the activation of transcription of G1 cyclins. The process ends with the positive feedback of the G1 cyclins on the G1 CDK which commits the cell to S phase, in which DNA replication is initiated.
Identifier: GO:0000082
Parent terms: is a mitotic cell cycle phase transition; is a cell cycle G1/S phase transition
